# autosomal recessive osteopetrosis 3

Organism: Homo sapiens
Source: Alliance of Genome Resources disease annotations
Evidence codes: IAGP association of genotype and phenotype; IEA electronic annotation

An osteopetrosis characterized by autosomal recessive inheritance that has material basis in homozygous or compound heterozygous mutation in the CA2 gene on chromosome 8q21.

Associated genes (1):
- CA2 (carbonic anhydrase 2): implicated via orthology, IEA based on Ca2 (Mmu) | implicated, IAGP

Identifier: DOID:0110941
Synonyms: autosomal recessive osteopetrosis 3 with renal tubular acidosis; carbonic anhydrase 2 deficiency; carbonic anhydrase II deficiency; Guibaud Vainsel syndrome; marble brain disease; OPTB3
Parent terms: is a autosomal recessive disease; is a osteopetrosis; is a renal tubular acidosis; is a urea cycle disorder
